microRNA set: histone H2A K63-linked ubiquitination (GO:0070535)
Species: Homo sapiens
Database: miEAA, GO Annotations indirect mature

microRNAs (46):
- hsa-miR-103a-3p
- hsa-miR-107
- hsa-miR-1228-3p
- hsa-miR-1255a
- hsa-miR-1255b-5p
- hsa-miR-1277-5p
- hsa-miR-1303
- hsa-miR-133a-3p
- hsa-miR-133b
- hsa-miR-141-5p
- hsa-miR-15a-5p
- hsa-miR-15b-5p
- hsa-miR-16-5p
- hsa-miR-195-5p
- hsa-miR-3074-3p
- hsa-miR-338-3p
- hsa-miR-424-5p
- hsa-miR-425-5p
- hsa-miR-4310
- hsa-miR-4509
- hsa-miR-4643
- hsa-miR-4667-3p
- hsa-miR-4717-3p
- hsa-miR-4744
- hsa-miR-4768-5p
- hsa-miR-4802-3p
- hsa-miR-490-5p
- hsa-miR-497-5p
- hsa-miR-520f-5p
- hsa-miR-5581-3p
- hsa-miR-5587-5p
- hsa-miR-642a-3p
- hsa-miR-642b-3p
- hsa-miR-6744-5p
- hsa-miR-6817-3p
- hsa-miR-6833-3p
- hsa-miR-6838-5p
- hsa-miR-6865-3p
- hsa-miR-6866-5p
- hsa-miR-6873-3p
- hsa-miR-7110-3p
- hsa-miR-7157-5p
- hsa-miR-7977
- hsa-miR-877-5p
- hsa-miR-92b-3p
- hsa-miR-942-5p
